tubular renal disease-cardiomyopathy syndrome
Homo sapiens, GenCC gene-disease validity submissions

Identifier: MONDO:0019130

Genes (1):
- RRAGD (Ras related GTP binding D): supportive (autosomal dominant, Orphanet) PMID:34607910
